Organism: Homo sapiens
Source: Probes & Drugs

Targets (4):
- CYP3A4 (cytochrome P450 family 3 subfamily A member 4): biochemical pActivity 4.5
- HSD17B10 (hydroxysteroid 17-beta dehydrogenase 10): biochemical pActivity 4.6
- MAPT (microtubule associated protein tau): biochemical pActivity 4.43
- KDM4E (lysine demethylase 4E): biochemical pActivity 4.55

Compound: Cephalotaxine
